USP30-AS1
Homo sapiens, Enrichr library lncHUB lncRNA Co-Expression

Set type: genes whose expression correlates most with the named gene across public RNA-seq samples
Resource: https://amp.pharm.mssm.edu/lnchub/

Genes (100):
- F12 (coagulation factor XII)
- APOC2 (apolipoprotein C2)
- AMBP (alpha-1-microglobulin/bikunin precursor)
- ANGPTL6 (angiopoietin like 6)
- HP (haptoglobin)
- IGFLR1 (IGF like family receptor 1)
- PXMP2 (peroxisomal membrane protein 2)
- HAAO (3-hydroxyanthranilate 3,4-dioxygenase)
- ST20-MTHFS (ST20-MTHFS readthrough)
- PSMB9 (proteasome 20S subunit beta 9)
- F2 (coagulation factor II, thrombin)
- NKG7 (natural killer cell granule protein 7)
- A1BG (alpha-1-B glycoprotein)
- SAA4 (serum amyloid A4, constitutive)
- HPX (hemopexin)
- CYP4F2 (cytochrome P450 family 4 subfamily F member 2)
- RBP4 (retinol binding protein 4)
- ZNF511-PRAP1 (ZNF511-PRAP1 readthrough)
- LAG3 (lymphocyte activating 3)
- SHFL (shiftless antiviral inhibitor of ribosomal frameshifting)
- ABCG5 (ATP binding cassette subfamily G member 5)
- ITIH4 (inter-alpha-trypsin inhibitor heavy chain 4)
- ALB (albumin)
- ABCG8 (ATP binding cassette subfamily G member 8)
- GLYCTK (glycerate kinase)
- CFHR1 (complement factor H related 1)
- LEAP2 (liver enriched antimicrobial peptide 2)
- IL27 (interleukin 27)
- LAP3 (leucine aminopeptidase 3)
- CPB2 (carboxypeptidase B2)
- ARG1 (arginase 1)
- CALHM6 (calcium homeostasis modulator family member 6)
- APOC4 (apolipoprotein C4)
- OTC (ornithine transcarbamylase)
- NUGGC (nuclear GTPase, germinal center associated)
- PIPOX (pipecolic acid and sarcosine oxidase)
- APOC1 (apolipoprotein C1)
- ANG (angiogenin)
- MAT1A (methionine adenosyltransferase 1A)
- NR1H3 (nuclear receptor subfamily 1 group H member 3)
- SERPINC1 (serpin family C member 1)
- IL15RA (interleukin 15 receptor subunit alpha)
- GZMH (granzyme H)
- FUOM (fucose mutarotase)
- NR1I3 (nuclear receptor subfamily 1 group I member 3)
- ATOX1 (antioxidant 1 copper chaperone)
- PLG (plasminogen)
- TFR2 (transferrin receptor 2)
- CA5A (carbonic anhydrase 5A)
- SLC25A20 (solute carrier family 25 member 20)
- PRAP1 (proline rich acidic protein 1)
- SERPINA4 (serpin family A member 4)
- IFI35 (interferon induced protein 35)
- PSMB8 (proteasome 20S subunit beta 8)
- GNGT2 (G protein subunit gamma transducin 2)
- PCK2 (phosphoenolpyruvate carboxykinase 2, mitochondrial)
- SLC27A5 (solute carrier family 27 member 5)
- ICAM3 (intercellular adhesion molecule 3)
- MASP2 (MBL associated serine protease 2)
- PSME2 (proteasome activator subunit 2)
- IL12RB1 (interleukin 12 receptor subunit beta 1)
- PROC (protein C, inactivator of coagulation factors Va and VIIIa)
- CPN2 (carboxypeptidase N subunit 2)
- GCKR (glucokinase regulator)
- HCST (hematopoietic cell signal transducer)
- PLGLB2 (plasminogen like B2)
- GBP7 (guanylate binding protein 7)
- ITIH1 (inter-alpha-trypsin inhibitor heavy chain 1)
- MTHFS (methenyltetrahydrofolate synthetase)
- CYP8B1 (cytochrome P450 family 8 subfamily B member 1)
- GCHFR (GTP cyclohydrolase I feedback regulator)
- GRK6 (G protein-coupled receptor kinase 6)
- UPB1 (beta-ureidopropionase 1)
- UGT2B10 (UDP glucuronosyltransferase family 2 member B10)
- KLKB1 (kallikrein B1)
- APOC3 (apolipoprotein C3)
- C8G (complement C8 gamma chain)
- CXCR6 (C-X-C motif chemokine receptor 6)
- RTP3 (receptor transporter protein 3)
- SERPINA10 (serpin family A member 10)
- C4BPB (complement component 4 binding protein beta)
- SARDH (sarcosine dehydrogenase)
- C8B (complement C8 beta chain)
- SLC22A1 (solute carrier family 22 member 1)
- CFHR2 (complement factor H related 2)
- APOC4-APOC2 (APOC4-APOC2 readthrough (NMD candidate))
- GSDMD (gasdermin D)
- HAO1 (hydroxyacid oxidase 1)
- HPR (haptoglobin-related protein)
- ASGR1 (asialoglycoprotein receptor 1)
- APOA5 (apolipoprotein A5)
- GRHPR (glyoxylate and hydroxypyruvate reductase)
- APOL3 (apolipoprotein L3)
- C8A (complement C8 alpha chain)
- PLGLB1 (plasminogen like B1)
- PON1 (paraoxonase 1)
- PSMB10 (proteasome 20S subunit beta 10)
- C2 (complement C2)
- AGXT (alanine--glyoxylate aminotransferase)
- IRF1 (interferon regulatory factor 1)
